ZNF317 (zinc finger protein 317)
Homo sapiens, ChEA3, ARCHS4 co-expression library

Content: the 300 genes whose expression follows the factor's most closely across public RNA-seq samples

Co-expressed genes (300):
BCL2, POU5F1P4, ZNFX1, ZNF267, PKDREJ, SMCR8, NUP153, ZNF530, DDX3X, STAG1, MTA2, PAX5, DDX21, ELF1, HNRNPF, RASSF5, LCP1, BTK, DOCK2, EIF3D, CTDSPL2, SPN, IKZF1, SF3B1, NUP210,
HNRNPL, ORC1, MYO1G, MSN, RBM15, TRAF1, NRROS, CYTH1, PPP3CC, RAD17, SLC30A7, ZNF317P1, LCP2, NOLC1, SRSF4, PPP1R15B, SLFN11, ELF4, TFIP11, DHX9, CNOT1, INO80, ARHGAP30, KDM2A, DOCK8,
HASPIN, FNBP1, PTPN6, ETF1, CRNKL1, STARD4, PPTC7, CPSF7, COXFA4, CCNT1, PPP4R3A, DOCK11, P2RY8, STK10, BROX, CDC42SE1, BRD2, KLLN, NFKB2, GTPBP4, ZBTB21, KLHL15, SRRT, RASAL3, HNRNPC,
RRP1B, BCLAF1, KLF13, ATF4, CHST11, SF1, STAT5A, ILF3, CHD1, ITGA4, TNFAIP3, PMAIP1, RAVER1, PTPN7, SLC43A3, USP24, EEF1A1, NUP205, SF3A1, DSTN, LAPTM5, BZW1, EDEM1, KRTAP5-14P, GRK2,
SDE2, ELOCP4, KAT6A, RPL3, NMTRS-TGA3-1, IGHD1-1, IGHD1-14, IGHD1-20, IGHD1-26, IGHD1-7, IGHD1OR15-1A, IGHD1OR15-1B, IGHD2-21, IGHD4-11, IGHD4-17, IGHD4-23, IGHD4-4, IGHD4OR15-4A, IGHD4OR15-4B, IGHD5-12, IGHD5-18, IGHD5-24, IGHD5-5, IGHD5OR15-5A, IGHD5OR15-5B,
IGHD6-13, IGHD6-19, IGHD6-25, IGHD6-6, IGHD7-27, IGHVIII-22-2, TRBD1, TRDD1, TRDD2, TRDD3, UBR5, TRIM60P10Y, UBE2V1P11, IGHD3OR15-3A, IGHD3OR15-3B, AEN, SPEN, TSPY21P, ELOCP13, XAB2, HCLS1, MTND3P3, POM121, PPAN-P2RY11, YWHAEP2,
URB2, MBNL1, RFX5, AMD1, TSPY16P, IRF4, FAM53C, IGHD2OR15-2A, IGHD2OR15-2B, CERT1, PARVG, FMNL1, IKZF2, ELOCP9, MGST3, MYO9B, CHD8, ARHGAP4, PUM1, RAC2, WDR36, BEX3, GTF3C4, RPL4, CDY8P,
CD53, USP39, NR3C1, IRF5, PRDM2, ZNF414, ACIN1, TOPBP1, TGFBR2, ADAM17, CARMIL2, MBD1, BTAF1, UBC, PTPN22, TRAPPC10, PTK2B, EVI2B, PPRC1, SINHCAF, DHX37, CD37, ANAPC11, CXXC1, PPP1R16B,
DIAPH1, ZAP70, GFI1, ARHGAP45, NCKAP1L, MTND3P20, RPL23AP48, SF3B3, DDX12P, RAPGEF1, ANAPC1, NUP160, CSK, AGO4, BCL2L11, SPTY2D1, ADAR, PPP6R1, LBR, CYTIP, NUFIP2, DHX8, PIK3CD, TMC8, ARHGEF1,
TYK2, STK4, PTPRC, STAT6, ARHGEF2, DHX38, COX5B, PAN3, RLIM, PRPF8, EP300, SLC60A2P1, BRPF1, SP1, TATDN2, OGA, AKAP17A, FBRS, EIF4B, PSD4, TAB2, PWP2, TPP2, TTC7A, NFATC2,
RNF169, IGKV2D-36, CASP2, RPS6KA1, NOP14, FAM78A, WDFY4, RREB1, SAMSN1, ELOCP10, ELOCP34, EEF1G, TCERG1, RPS3AP46, HMGN1P14, G3BP1, ARHGDIB, ZNF646, ADCY7, XPO5, TIMELESS, CD48, USF1, MOB3A, ALYREF,
CRIPTOP1, LY75, CMTR1, PIM3, SERPINB8, MAN2B1, NUP50, CLEC17A, LRRC8C, DIDO1, GLIPR1, CCDC88C, RPS15AP10, CDC25A, GNA15, NUP98, SATB1, SRSF10, SFPQ, NOP2, AKNA, ATP5ME, RCC1, PIK3CG, GATAD2A
